GO term: UDP-D-xylose:beta-D-glucoside alpha-1,3-D-xylosyltransferase activity
Species: Xenopus tropicalis
Database: Gene Ontology annotations
Description: Catalyzes the reaction: UDP-alpha-D-xylose + [protein with EGF-like domain]-3-O-(beta-D-glucosyl)-L-serine = UDP + [protein with EGF-like domain]-3-O-(alpha-D-xylosyl-(1->3)-beta-D-glucosyl)-L-serine.
Identifier: GO:0140563
Parent terms: is a UDP-xylosyltransferase activity
Aspect: molecular function
Evidence codes: IEA electronic annotation

Genes annotated directly (2):
- gxylt2 (glucoside xylosyltransferase 2): enables, IEA
- gxylt1 (glucoside xylosyltransferase 1): enables, IEA
